Organism: Homo sapiens
Source: Harmonizome dataset Reactome Pathways 2014
Set type: pathway

Genes (43):
CCNH CDK7 ERCC2 ERCC3 GTF2A1 GTF2A2 GTF2B GTF2E1 GTF2E2 GTF2F1 GTF2F2 GTF2H1 GTF2H2 GTF2H3 GTF2H4 MNAT1 POLR2A POLR2B POLR2C POLR2D POLR2E POLR2F POLR2G POLR2H POLR2I
POLR2J POLR2K POLR2L TAF1 TAF10 TAF11 TAF12 TAF13 TAF1L TAF2 TAF3 TAF4 TAF4B TAF5 TAF6 TAF9 TAF9B TBP

Gene set: RNA Polymerase II Transcription Pre-Initiation And Promoter Opening
Link: http://www.reactome.org/PathwayBrowser/#/R-HSA-73779
